# alternative mRNA splicing, via spliceosome

Organism: Drosophila melanogaster
Source: Gene Ontology annotations
Aspect: biological process
Evidence codes: IBA biological aspect of ancestor; IC inferred by curator; IDA direct assay; IEA electronic annotation; IMP mutant phenotype

The process of generating multiple mRNA molecules from a given set of exons by differential use of exons from the primary transcript(s) to form multiple mature mRNAs that vary in their exon composition.

Genes annotated directly (15):
- Srrm234 (Serine-arginine repetitive matrix 2/3/4): involved in, IMP PMID:31292260
- Sxl (Sex lethal): involved in, IEA
- CG31922 (uncharacterized protein): involved in, IC PMID:15210936; IDA PMID:38837887
- CG1896 (uncharacterized protein): involved in, IDA PMID:38837887
- snRNA:U6atac (small nuclear RNA U6atac): involved in, IMP PMID:11864616; IMP (part of U12-type spliceosomal complex) PMID:33154379
- hfp (half pint): involved in, IMP PMID:11879639; IBA
- Spf45 (Spf45): involved in, IBA; IEA
- snRNA:U12 (small nuclear RNA U12): involved in, IMP (part of U12-type spliceosomal complex) PMID:33154379
- CG34313 (uncharacterized protein): involved in, IDA PMID:38837887
- snRNA:U11 (small nuclear RNA U11): involved in, IC PMID:15210936; IDA PMID:33154379
- SmD2 (Small ribonucleoprotein particle protein SmD2): involved in, IC PMID:33154379
- CG44249 (uncharacterized protein): involved in, IC PMID:15210936; IDA PMID:33154379; IDA PMID:38837887
- CG10948 (uncharacterized protein): involved in, IMP PMID:41002027
- CG12204 (uncharacterized protein): involved in, IDA PMID:38837887
- qkr58E-2 (quaking related 58E-2): involved in, IMP (has input tra) PMID:41411219

Genes annotated directly: involved in, IBA (7):
mahe CG6695 CG10077 su(w[a]) Rm62 CG30122 CG14443

Identifier: GO:0000380
Synonyms: alternative nuclear mRNA splicing, via spliceosome
Parent terms: is a mRNA splicing, via spliceosome
